# paralemniscal isthmic area

Organism: Mus musculus (genes given as human orthologs)
Source: Harmonizome dataset Allen Brain Atlas Adult Mouse Brain Tissue Gene Expression Profiles
Set type: tissue
Association: gene-tissue associations by differential expression of gene across tissues
Measurement: gene expression by in situ hybridization

High expression (494):
ABHD15, TEX36, CHGB, RHOBTB1, IRX3, ITIH4, PHTF1, XAF1, ADORA3, SPATA46, UBE2L6, CYTH4, RIPOR3, RHBDL2, WASHC3, UBE2C, SYCP1, PIGN, APOH, PRKAG3, CYP20A1, EMILIN1, PALM2AKAP2, ARL9, VSIG10L,
MRC2, PARP14, AWAT2, KIF4A, LDLRAD3, TRAM1, LY6G6D, FBXW5, BEGAIN, PARP12, GATAD2A, IFTAP, DOCK5, CST5, SLC6A20, SPDEF, KLK10, IHH, RAB3GAP1, SOCS4, NINJ2, NUP42, PDCD2L, ZFP36, NOX4,
ANKRD16, GPR39, C2CD3, IPO11, TAF3, OR13D1, DECR1, TSPO2, ANPEP, MMP10, C11orf86, KLHDC7A, JMJD6, HOXC9, SERPINB13, SPINT1, CLEC4M, NPNT, FITM1, KLF15, COL4A6, MYO1F, VGLL1, OR2AG1, GATA6,
AOAH, TOP1MT, LCP2, UPK1A, EFNA2, CRYBB1, SH3BP2, PLIN5, TSLIG2, PLAT, SLC46A3, NAE1, KRT79, MMS22L, ACTN2, IL18R1, MBD5, LOXL4, CERS2, GSTCD, MRO, EFCAB9, KCNK5, TERF2IP, DNAJC13,
SPIDR, NFE2L3, OLFML3, C1orf185, ANKK1, LY6G5C, KCNK15, DKK1, DNAJC18, FAM90A1, RAD54B, CFAP119, SERPINB7, WDR11, NID1, LRCOL1, NEK4, FIRRM, ZBTB12, OAS2, TRMT44, WAC, FKBP8, ANTXR2, SUGT1,
BMP2, TTC21B, MAGEA10, MYF6, SLC26A11, NR2E3, CFAP184, ICAM2, ERH, ZMYM1, MAD2L1BP, PGK2, ZFYVE26, RRH, FMR1, RHCG, SBK3, GPAA1, COL1A1, STK33, SARNP, H2BC18, AIRIM, JMY, INKA1,
RUFY1, SNRNP25, STYK1, KRT7, CD177, ZNF711, FOXD1, RBM48, S100A3, SLC38A11, MRPL44, TMX4, EFEMP1, HUS1, VTN, TMEM267, LRIG3, UBD, EDNRA, IL24, YOD1, IL33R, RBM8A, CHAT, UPP1,
TNKS, RUNX2, HPSE, NOL12, INO80C, CXCR5, VSIG8, FAM167B, LOC730159, TESPA1, MFNG, RP1, S100A1, C5orf46, GYPC, UTP11, KCNMB2, CATSPERD, UGT1A1, P2RY12, ITFG1, BEST1, UNC45B, ZMAT1, RHOH,
LILRA5, DDR2, ZNF551, USP18, LRIF1, TCF7L1, SLC6A12, GLMN, GATA4, IGDCC4, ECM1, PTH2R, SERPINE1, POF1B, SEMA3D, TSEN2, MED1, SLC43A1, FAM180A, OR5I1, AEBP1, CMTM2, GPAT4, PHLDB1, SLC47A1,
GRPEL2, TAMM41, CYSRT1, COMTD1, TMEM82, RPS20, ALDH1A2, CTSE, CD53, HK3, PFN4, OR1M1, RNF40, ITGAE, TRAM1L1, NSUN4, PEX2, CSAD, SIMC1, MEX3C, HSF5, STOML2, ENTPD7, SNX4, ADAMTS2,
ACSM2A, NR6A1, CWF19L2, LTBP4, PCGF3, BNC2, NOP53, JHY, CTR9, CNKSR1, S1PR2, GJA5, LRTM1, TMEM101, FOXR2, TXK, FLJ22184, BTBD6, FNTB, GRXCR1, UBXN2A, MIPOL1, RNF4, SAMD4A, PLCH1,
HEPH, ADA, TPRG1L, PTGER2, CSRP3, PAX7, UBE3D, TIFA, ANGPTL3, NAP1L5, SLC34A3, GSC, NHEJ1, EIF2B1, MCOLN3, TUBGCP4, SDR16C5, ITIH2, CCSER2, OARD1, DRC5, TOGARAM1, SCRG1, CHST9, GPR68,
MYL9, LYG1, DENND1C, RPS4Y1, GALK1, FER1L5, RSBN1, FHIP2A, CLPSL2, PLAG1, CFAP74, RPS27L, GIGYF2, PTHLH, BARX1, CCDC82, ZDHHC16, KIAA0825, LONP2, PHAF1, SLC25A26, CNOT6, EGFL8, CARD11, SGK2,
RASIP1, SYF2, UGT1A4, MRNIP, RC3H1, MGAT3, PCDHGB5, MGAT4C, RPP25, ZNF665, PEG3, DCAF6, CALCB, FNBP4, WNK4, PAX5, ZNF646, THOC1, RINT1, MECP2, PQBP1, PKMYT1, SPIC, MCM5, SPECC1,
RENBP, NEUROD4, LEMD2, CFB, ITGB7, AP5B1, C3orf52, RILP, SRGAP1, GBP4, PCDHGA6, VWF, ITM2A, GFI1, CA9, TRNAU1AP, ZDHHC11, NTAN1, PIGV, RPS19, MAGEE2, SF3B4, CAVIN3, RTL4, ERICH6B,
LRRC19, ARHGEF15, NUP210L, RPS6, ZMIZ1, SEPTIN12, CDK1, FBXL9P, GCGR, ELK4, TRIM60, FKBP10, EPB41L4A, UBAP1, RAB3A, SUPT5H, MTA3, ANKIB1, DRAXIN, FTO, CDCP1, EIF4A2, SP6, GPR119, ABCC10,
PSMD6, SCAMP1, PHPT1, NOTCH2, SCYL3, ERMARD, CENPU, UVSSA, LSM2, RTBDN, UFM1, SMG6, BMP5, SALL2, NCBP3, ACSBG1, TRMT1L, GJB6, ABRAXAS1, SLC30A1, MLLT1, MAP3K14, IRX4, ANXA2, A4GNT,
C7, PLA2G4E, C6orf118, PFDN4, AAMDC, THBS1, ZNF778, SERPINB12, RAC3, C15orf40, RUNDC3B, SLAIN2, ARSI, OTUD6B, RPL35A, LPO, WNT3A, SLC66A1, IRX2, SLAMF6, RPL24, ABO, CD300A, MMP19, RNASEH2B,
INVS, SLC12A7, UBE4A, FXYD3, POFUT4, CHRNA9, UGDH, CPM, STAT5A, LRRC1, IP6K3, CSF2RA, CNTD1, MOAP1, TPPP2, G3BP2, TDRD9, MMP27, SERPIND1, NUDT2, MEGF6, LRRC71, STX18, PRMT6, PTPRE,
MTSS2, ZNF282, MRGPRX1, AREL1, ACHE, TADA1, SCN3A, NOP14, RPL7A, KLHL7, UPK2, FRRS1, AZI2, PLCB2, OSER1, BRI3BP, PCED1A, DCAF17, SCLY

Low expression (546):
TBX6 LRP2 BIRC3 BCL3 RNF186 SPATA31G1 TBC1D32 BRIP1 ZC2HC1B RAVER1 LYPD4 MARCO ATF1 EOMES WFDC5 COLEC10 MCM4 CABLES1 CFAP251 CNTLN CFAP299 ZNF579 CPA5 FANCI DPY19L1
LRRC34 SLFNL1 APEX2 EPS8L3 GABPA C22orf23 SEBOX ZNF605 MALL TRPM1 ADGRF5 ADRA2B SMIM23 CYP2U1 KCNH3 CDCA7 PRAP1 TRIP13 TMEM54 NFE2L2 SALL3 INHBA PCDH9 NPC1L1 SOCS3
TMEM220 GALNT16 ENTPD5 HES1 LIMD1 CPSF4L F13A1 ZNF503 RIPK3 SIPA1L3 THADA ADAMTS6 TM7SF2 CD300LG PHOX2A KDM4D TCTN2 GLT6D1 PPFIA1 TYSND1 MIER2 FILIP1 UPF3B YBX1 NR5A1
ATOH8 MRPL50 TMEM266 SPMAP2 ADGRF1 ADAMTS15 MLANA RASA2 LRR1 CMPK1 EFHC1 CETN3 ADGRG4 BACE2 MFSD2B IFT140 CCDC134 LYPD3 ZNF729 PLAC8 NDUFA7 HEBP2 RPL30 QRFP XKR5
KIF18A CCDC122 OR9Q1 CXCL2 H3C15 OIT3 EPS8L1 EIF2S1 LRRD1 PPP1R2 PRSS50 POU5F1 PHF21B LEFTY2 TRPM5 CXorf66 REC114 BPIFB1 IGLON5 AANAT ZW10 SH3PXD2A VIPR1 TSSK4 SLC9A5
TOR4A GALR2 PTGS2 MORN3 RIN3 ADAM32 IFT43 GPR19 OR56A4 COQ8B WNT3 IRF8 ADAM17 MRPS23 DNAJB7 OR6N1 MLLT3 PXYLP1 TMEM121 NUF2 FAM117A ASIC5 HMGXB3 PLEKHM3 DUSP4
DEFB116 TGS1 BSX ACAP2 CCNL1 CD46 PDE8A ARL6 IBA57 TBC1D10C FOXG1 SLC24A4 CFAP300 RABGAP1L DEPDC7 SLCO1B3 INHBE NHLH1 TMEM40 PLAAT5 GRHL2 KDM5D CYTIP PER1 CYP17A1
PHF6 MORN5 TTLL9 ACTL6A ABCC8 IL36A NUDT22 PREX1 CENPN SFT2D2 TAB2 GUCY1B1 TUT4 CTDP1 TRAF4 SLC35D1 NRM MED10 ALX4 MFSD12 TIGD4 PIGF MMD2 PRRX1 CRHR2
XCL1 SELP UTP18 PRKAB1 CCR6 LMF1 SLC25A32 LRRC57 NCOR1 LSM10 PRPSAP1 BYSL AARSD1 RFX3 ALDH1A3 PCDHB5 TRARG1 UBQLN2 DNAJC17 INS PCDHGA2 DUSP14 NOTUM IL6R ZNF790
ERICH3 PGLYRP3 SNX6 GDF5 CPNE8 CRX FCF1 ALG6 FABP3 JUND ETFDH RAB20 RRAS CCL13 NEURL1B C1orf53 ASTE1 SMCO1 ABHD2 VHL SRD5A3 TFAP2D ZNF628 NXPE4 ZFX
CAPG MOB3A PEAK1 BACH2 SMG8 GPRIN2 COL2A1 SYK NAGLU TMPRSS7 ATP1B4 CCDC180 AASS ME2 ABHD14A BBS10 AZIN1 SENP8 CDON SLC10A1 IL6 PM20D2 LILRB3 GFRA3 NFIA
DAXX ACVR1C POLQ FAM170A DUSP9 GLTPD2 TM9SF1 VMA22 GC NEU1 FAM76A CATSPER3 RAMP1 ATG7 ALG9 FSD2 KRT17 OMD TMEM62 SPACA9 B3GALT1 SRSF11 AICDA AR SPAG6
ZFP36L2 TTC29 METTL21C GALNT4 ASB15 TRAK2 CFTR KRTCAP2 ASF1B ARL13A GPR82 FAM53A ZBTB24 LOC100130301 TUBGCP6 DNAJA4 PYY ESF1 TBXT SH3BGRL FAM229B GSX1 TAAR5 FZD10 CEP55
KLKB1 TADA2B DTWD1 TMEM247 ARPC3 MARS2 MRPS25 LAT2 MSH6 EHMT1 PCDHB1 METTL18 VRTN DPY19L2 RPS6KA2 CSNK1G3 ZNF395 ABCB11 OR4E2 ANKRD45 WDR64 PLAUR CRPPA CD72 HOXC13
ADAMTS1 DRC2 DNAJC14 ELF4 NALCN SLCO6A1 BICC1 BRME1 C2orf81 LRRTM4 TMC4 PIK3CG PRPF18 DLGAP5 MID1 GALC GAS2L1 PLEKHM1 BAIAP2L2 PON3 RHOF PCDH8 LIPN FOXN4 MORN1
C20orf96 SNAPC2 FLRT1 OR10Q1 GIMAP4 HIVEP3 GPR61 TMEM161B SREBF1 FMNL3 MRPL9 CSPP1 CDC14A THNSL2 CCDC178 PITX3 LY6G6C TMA7 POC1A MOSPD2 OR4N5 MYLK3 SHMT1 CXCL16 LDB1
CCDC185 SMIM5 OR10V1 APOM CLCA2 SLC35D2 GNG12 REST C1QTNF6 KRT81 LRRC46 RSAD2 GADL1 KIF21B OS9 MYCT1 CIMAP1D GNAI3 RALA RLIM BHMT2 IMPG1 SPRY2 DNAH9 SPRY4
XPNPEP2 RSPH3 RCVRN HAUS6 OFD1 VPS13C C16orf86 TNR COL6A6 RNF224 CYB561D2 CYB5R4 LMLN PCLAF MRPL38 PDE6H TNFRSF11B MSL3 NIN FOXL1 IL1B SEC16A FAM216A OTULINL FUT4
EXOC7 SHPK ALOX12B BTAF1 HEY1 RBM15 ZNF277 TGM5 BMP1 UFL1 RNF121 MINDY1 AP4M1 ZNF560 PSME3IP1 TMEM237 QTRT1 HSCB ADAMTS18 C10orf71 ANKRD52 CHEK1 SPN PPIL1 LMOD3
NR2C2AP GPC2 PEX11B LEMD3 NDUFAF2 MFSD11 NANOS2 MAP9 GPR35 MYRIP JMJD8 PLXNA2 MIXL1 RHBDD1 RAPSN CAPSL PHF8 TOGARAM2 PCNP RHBDF1 XPNPEP1 PAK1IP1 KLHL29 GPR62 RBBP9
TMEM212 RAB11FIP3 RAB12 LHFPL1 XRN1 EXOC5 ABHD17C SLC15A4 TWF2 WDCP MS4A13 IL18BP PSORS1C2 TINAG E2F7 AQP1 TSTD2 CDKN2A HELT TMPRSS3 PRPF38B C16orf95 LAMA4 PCK2 PPP1CA
SLC22A3 HVCN1 FOXS1 PRPF4 LRRC8D TPP2 TAS2R60 CLK2 TBX2 TMEM151A R3HDM4 PKD2L2 USP39 INTS12 BATF2 IMPG2 MYL12B STX11 GPR142 AIF1 PPIH
